Organism: Caenorhabditis elegans
Source: TargetScan Worm 6.2
Method: predicted from conserved seed matches in 3' UTRs; 8mer sites are usually the strongest, then 7mer-m8 and 7mer-A1

Predicted targets with a conserved site (399):
ppk-1, ptr-25, daf-31, lgx-1, ubc-7, chup-1, unc-70, che-7, D2023.1, alg-1, plx-2, col-81, lim-8, unc-9, kvs-3, Y72A10A.1, syd-2, ztf-26, col-167, ador-1, C46F11.6, gld-4, sax-7, Y97E10C.1, sqv-3,
dbd-14, lin-31, sem-2, F17C11.4, M163.1, F32D8.15, C06C3.3, K04C2.3, tsp-11, C31C9.7, nhr-14, Y57G11C.36, ape-1, ZK682.7, gfi-1, F19B6.1, arl-1, clc-19, unc-2, chtb-1, F20D6.10, C03A3.2, klp-3, famk-1, sto-2,
fem-1, daf-2, F56C9.10, T02E9.5, cdh-12, igcm-1, drn-1, sca-1, C05C12.6, nas-3, noca-2, flh-2, uig-1, tmc-2, pqn-26, odr-2, bed-3, set-1, acr-8, nhr-22, twk-44, mig-10, rig-3, lex-1, K01A6.6,
ztf-22, nsy-1, wrt-6, nepr-1, efl-3, romo-1, twk-18, hen-1, cky-1, dct-1, cpna-2, T15B7.1, nud-2, qua-1, sys-1, col-173, mvk-1, ell-1, trpp-9, ZK757.2, del-2, glb-27, T05B4.10, F49E11.2, bus-5,
frm-3, nish-1, plpr-1, dnj-13, C27B7.7, ZK1290.5, syd-1, lin-14, ccch-1, dyf-7, unc-7, npax-2, R11G1.1, trp-4, nuaf-6, fmi-1, somi-1, Y49G5B.1, mdt-27, abhd-14, larp-1, col-168, rpm-1, dre-1, F54D5.5,
ZC247.1, hmbx-1, pash-1, lec-2, mig-39, dnj-9, nlg-1, F29A7.4, cchl-1, F58H1.5, sqv-5, C30G12.1, rpn-12, F58D5.2, lin-36, natc-1, clc-6, tag-68, esterase, grk-1, bcl-11, col-99, twk-24, protease, ZK355.2,
cmd-1, best-23, Y106G6H.6, lron-3, dep-1, ephx-1, F47G4.4, cyd-1, fbxo-11.2, lron-8, deb-1, mop-25.2, lron-1, cla-1, R04B3.3, pqn-89, flp-10, H12D21.9, R107.5, fce-2, unc-29, pes-8, cel-1, unc-129, F30A10.3,
fzr-1, C03D6.1, eat-20, cyb-1, lim-9, math-33, abu-10, flp-1, klp-13, del-3, F14F9.5, unc-58, Y37E11AL.5, Y43E12A.2, pqn-52, F55C12.4, die-1, eat-16, F26E4.3, hot-4, ZK287.1, znf-207, apm-3, F22F7.7, T28D6.5,
F32B5.7, clu-1, T10B5.10, nrx-1, elf-1, air-1, T05B4.9, jamp-1, atn-1, trpp-8, dnj-24, arrd-26, gon-1, unc-98, nlr-1, tpan-1, rga-2, unc-73, F54E4.3, F58G1.7, col-20, tmem-184, acs-1, C23H3.9, F39H2.3,
cpb-3, pqn-13, hrpa-2, dbd-3, W02C12.1, Y56A3A.7, cox-4, cdh-9, lem-3, eat-6, hrpf-2, bre-3, Y57G11C.8, kin-4, npax-3, unc-97, D2005.6, unc-68, mek-1, slcf-1, ztf-16, dim-1, twk-2, dmd-10, imb-1,
twnk-1, gyg-1, bus-8, efn-2, ATPase, phaf-1, oac-46, F15G9.5, phat-5, egl-19, cdh-4, ttbk-7, C38H2.2, tbc-3, R03H10.2, hot-9, C02B10.3, PHD-finger, cat-6, F11E6.8, cdl-1, sqd-1, Y67D8C.9, mdt-26, W07A12.4,
hrg-3, gei-13, C23F12.4, usp-4, T09B9.5, nab-1, C18B12.4, cutl-28, Y55F3BR.2, rgl-1, col-13, kin-29, lit-1, kin-3, M03E7.1, tsp-7, swan-2, C05C9.1, dsh-2, gpa-7, phg-1, ZK829.9, peb-1, C52D10.1, F26A10.2,
C05E11.3, ZC84.6, unc-105, F56D2.3, rpy-1, mca-3, nhr-23, K04F10.3, lin-42, ser-6, lgg-2, ifp-1, sma-5, C18B2.3, inx-1, Y47D7A.13, M03E7.2, nhr-21, dyf-5, H43E16.1, vit-1, dve-1, cyn-17, pde-4, carboxypeptidase,
daf-12, twk-25, col-158, che-10, myo-2, hsp-6, lpr-5, daf-5, abt-4, M195.2, smoc-1, tnt-2, col-68, tag-297, arrd-25, tir-1, ntl-3, clik-2, bus-24, nas-13, F58B3.6, set-2, akap-1, egg-6, wrk-1,
F52A8.3, F44G4.7, C18E9.7, ile-1, lap-2, twk-13, pifk-1B, nssp-20, T08G11.3, tsp-14, atg-2, gbb-1, trx-3, cdh-8, atf-2, prk-2, col-170, T28B8.1, ttn-1, ZK652.8, bcf-1, F31F7.2, adt-1, mgrn-1, F18C5.10,
pld-1, F25D1.3, hbl-1, lev-1, strt-7, lin-66, GTP-binding, gmap-1, rbr-2, slc-17.9, his-45, F44E2.10, nas-8, sup-17, degenerin, T19D12.1, nas-14, F45F2.11, T01D3.7, mlc-2, Y55D5A.4, acr-2, isp-1, kin-20

microRNA family (representative): cel-miR-71
